Set: GOBP_REGULATION_OF_POSTSYNAPSE_ASSEMBLY
Species: Homo sapiens
Database: MSigDB 2026.2.Hs, GO biological process
Description: regulation of postsynapse assembly
Exact source: GO:0150052

Members (44):
CARMIL3, LRP4, VPS35, ARHGEF15, NUMBL, SENP1, NCKIPSD, PUM2, DOCK10, SIGMAR1, MAP1B, SLC12A5, PTPN1, GNA13, RTN4, UBE3B, RTN4R, ARHGAP33, UBE2M, NEDD8, HTR4, ZDHHC8, S1PR2, LZTS1, RAC3,
SEMA4C, RAC1, RHOG, CYFIP2, ARHGAP32, FAM107A, TRIM47, DOCK1, PPP1R9B, NEURL1, NECTIN3, DOCK4, CPEB3, CRMP1, SYNDIG1, MARK1, ASIC1, ASIC2, NAE1
